Phenotype: heart right ventricle degeneration
Species: Mus musculus
Database: Mouse Genome Informatics, Mammalian Phenotype annotations of single-gene genotypes
Description: replacement of cardiomyocytes in the right ventricle with fibrous tissue and/or fat
Identifier: MP:0005648
Synonyms: right ventricle degeneration; right ventricular degeneration
Parent terms: is a abnormal heart right ventricle morphology

Genes whose perturbation gives this phenotype (1):
- Rpsa (ribosomal protein SA): Rpsa<tp1>/Rpsa<tp1> PMID:14730304
